# hsa-miR-3150b-5p

Organism: Homo sapiens
Source: Harmonizome dataset TargetScan Predicted Nonconserved microRNA Targets
Set type: microRNA
Association: target gene-microRNA associations predicted using nonconserved miRNA seed sequences
Measurement: association by computational motif search

Genes (183):
GRIN3A, COG2, COA3, ATPAF1, PLA2G4E, RNF111, TMEM127, DSCC1, QNG1, ZNF786, MAP3K4, ARFGEF2, EPB41L5, OSBPL2, LRRC57, SSR3, RNF14, FLCN, PNMA8A, C14orf180, CRY2, TSTD2, HSPA2, UACA, USB1,
CHRNA3, KMT2C, HIF3A, NIBAN1, TRMT2B, INHBE, TIMM10B, SMARCA2, NR2F2, MARVELD2, ZNF518A, GALNT17, SNX30, RAD18, LMNTD1, TMEM201, RBM12B, DPYD, TAPBP, ZNF226, MMP2, ZNF625, INSM2, FDXACB1, WEE2,
C1orf210, GRK5, NANOG, VTI1A, SEPTIN8, REEP3, PRPS2, WHAMM, PCDHB7, RILPL2, CHRNA1, GHSR, CCNG2, UNG, AUNIP, AKAP5, TPRG1, CTF1, MGAM, HNRNPLL, KALRN, PTCD1, TREML4, LRRC70, UBXN4,
CS, ZNF559, ATP5MF-PTCD1, STMP1, ZBED2, TRIM59, AMER1, FZD1, ZFP36, ASCC3, CDH8, ABHD11, ERCC8, SS18, ZNF701, PBOV1, SEPTIN6, EIF1AD, AHI1, GALR1, FUBP1, RFX3, GTF3C3, KIAA1586, RCOR1,
ZBTB4, UPRT, ABCC4, TIA1, PCDH20, SPA17, RFFL, SETX, UVRAG, STK25, ARF6, APOBEC2, ARHGAP44, HORMAD2, VDAC2, UGT2B4, SLC16A5, AVPR1A, TSPAN5, CYP1A2, RHBDL3, PDGFD, ATG14, DUSP10, HS3ST3A1,
SZT2, NAP1L2, GALNT13, ZNF772, DYNC1LI1, ST3GAL4, BRCC3, THUMPD1, SSPN, DDX17, KCNA1, ZMYM2, IKZF1, IFT46, ICAM4, SLC25A15, RPS6KA5, MAP2, PPP4R1, FAM221A, VSIG10, BEX4, PRTFDC1, PJA1, LARS1,
BTC, F2R, RREB1, AAGAB, PLAC4, ACTR6, PFKFB2, NPAT, RASSF6, TAX1BP3, ESYT3, KCNQ4, ZFP91, GFOD1, TMX3, LORICRIN, NLK, MEGF8, HARS1, CCDC148, SLC10A7, PRDM2, RNF32, AFG2A, NEMF,
TMEM230, GPR148, TRIM36, GSTCD, NUDT19, ATF5, ZNF662, CALCOCO2

Link: http://www.targetscan.org/cgi-bin/targetscan/vert_70/targetscan.cgi?mirg=hsa-miR-3150b-5p
